# GOBP_NEGATIVE_REGULATION_OF_PHOSPHATIDYLINOSITOL_3_KINASE_PROTEIN_KINASE_B_SIGNAL_TRANSDUCTION

Organism: Mus musculus
Source: MSigDB 2026.2.Mm, GO biological process

negative regulation of phosphatidylinositol 3-kinase/protein kinase B signal transduction

Members (76):
Epha7 Dag1 Plk3 Btn2a2 Pou5f1 Rapgef1 Lemd2 Rubcn Drd2 Cib1 Nherf2 Lox Twist1 Them4 Sh2b3 Pik3cb Pdcd6 Lingo1 Mmp3 Mul1 Nlrc3 Drd3 Ddit3 Obscn Ncor1
Pten Wdr91 Serpine2 Dab2ip Inpp5k Cryba1 Phlda3 Trem2 Sco1 Phlpp1 Ppara Cavin3 Lmbrd1 Flcn Stambp Ppp2r1a Bank1 Otud3 Ptpn1 Fkbp5 Nherf1 Dlg1 Ppp2ca Pik3ip1 Klf4
Cdkn2a Ptprj Ddb1 Plekha1 Sirt7 Rack1 Aim2 Pip5kl1 Mstn Sfrp5 Pkhd1 Usp49 Mir143 Nop53 Dcaf13 Igf1r Mtm1 Mir423 Hyal2 Sirt1 Inpp5e Gper1 Cntnap2 Smpd3 Tsc2
Magi2

Exact source: GO:0051898
